Organism: Homo sapiens
Source: Harmonizome dataset Allen Brain Atlas Prenatal Human Brain Tissue Gene Expression Profiles
Set type: tissue
Association: gene-tissue associations by differential expression of gene across tissues
Measurement: gene expression by microarray

High expression (1643):
PGK2 RBP5 CD300LD-AS1 ERC2-IT1 C3P1 RPS15 GPX5 TOX4 HDGFL2 CORO2B GOLGA8J RPL3 PIK3AP1 RPL23AP32 INE1 NAA80 TMIGD1 FAM186B STXBP2 RAPH1 PRAC1 ATXN7 BAHCC1 KIR3DL3 SFSWAP
ZNF841 CD200R1 ZDHHC18 RPL37 PARN TRIM15 TENM4 GRIA1 CHD3 CYP2F1 ZSCAN21 RPL10 SACK1A MOGAT2 NUMA1 RPL19 GUCA2B RNF150 LINC01587 WFIKKN1 HOXD11 PRG2 JPH2 SDR16C6P RBP2
FOXD3 PLA2G2D RPS4X CCAR2 SPMIP3 KLRD1 RPS28 NATD1 LCE5A RPL27A SPATA31D1 ZFR2 MYH4 RPL37A PCDHGA9 C10orf62 KDM8 CDK11A ZNF598 IPO13 LOC392264 IFNA4 OR6Q1 RPS26P11 CIB3
FREY1 TCAM1P EVX2 CLLU1 TLNRD1 GOLGA6L5P GGA2 BAZ2A GCSAM RPL32 RANGAP1 POM121L9P ZNF3 IL12B MAGEB4 TTC22 RPL14 IL17C MAU2 CD151 FLT4 LINC00261 LINC00602 SCNN1G RPL23A
UNC5A SPAG11B AFP ZBTB45 PNPLA1 TUBA1B RPL22 KRTAP19-2 RPSA PHAF1 GPR173 VGLL2 NOBOX KRTAP4-2 INTS4P2 ABRA PRRC2A GOLGA2P3Y ST6GALNAC1 LINC00917 DPEP3 NYX PANX2 ZNF462 UBE2O
KMT2C LINC00670 SH2D6 SCNN1D STK10 AURKC NUMB IRF2BP1 HPX USP42 ALPK3 SNRPD2 LOC100288908 DRC5 ANP32A FBXO24 DOT1L CHAF1A FBL WAS ENSA NOS1AP RPS9 STRA6 EIF4G3
SUPT6H GP5 KRT83 RGSL1 SPINDOC LIF PRR15L FAM107B SLC5A3 LOC441728 TBX10 MUC17 SPIRE1 GIGYF2 CD226 TEKT3 KMT2E SPATA31H1 HELB UBA52 SORL1 PTPN11 OR5K3 TAS2R9 TMPRSS11F
LPAR5 AKR1D1 NUCLEOLIN TEKT4 MAP4K4 SRRM3 ZC3H13 RPS15A CDK13 C11orf86 PRR23B ZNF205 CLDN20 TNFSF13B HNRNPUL1 ODAM LCE1F FUT6 VCX3A PTCH2 AZU1 REXO4 SPRED3 TOP1 AARS2
MAPT-AS1 KRTAP13-1 MYRFL LOC442572 TMIGD2 ZNF683 LOC100288367 KLHL25 RPL36A ADGB TCEANC2 SFMBT2 ARHGAP39 OR10C1 SRRM4 TOR2A MYMK FAM215A MCUR1 HDAC10 FAM228A SAMD4A GAPDH PCDHGA2 RPL13A
CABIN1 TMEM213 ACY3 HSFX1 CBFA2T2 RPL29P2 SCLT1 ETV3 ZNF160 ZNF398 ZFP3 RAB12 USP54 EQTN FIGLA AHDC1 PDCL2 HDAC7 CFAP20DC IGSF9B ASH1L SCARB1 AUTS2 CCR5 SESN3
SFXN3 CICP26 URI1 XAB2 GOLGA6L9 KCNG3 GUSBP3 OR10H4 RPS14 RBM25 MAP3K13 BRSK2 SNTG2 RPL13AP20 RPL24 RAB17 ANP32A-IT1 BIRC6 ZNF500 ADRB1 CLUHP3 C11orf21 LOC100132705 PEDS1-UBE2V1 CYP1A2
TRIM63 ALPL C20orf181 MAS1 HOXD9 ATP7B DNAJB7 C9orf85 ELF2 PRY2 STARD8 MAGEE2 ITGB2 GPR179 SELPLG LOC100289350 LOC100132658 RPS27A RPS16 CSNK2A1 APOA4 CLEC2A HTR6 PLA2R1 SMG1P1
OSBPL5 HBG2 TTC16 PRSS21 TAF6 IGDCC3 SAMD10 CA1 DEFB114 GCNA CBLC PIK3R5 CCDC42 SATB2 CD86 NBPF3 OR2V2 SCP2D1-AS1 GRXCR2 IBA57 RPL34 HERC3 PDHA1 RPS23 USF3
DCHS1 TMEM185A NBPF11 KCNE3 LOC729887 NSD1 CD209 ADAMTS7 DCAF8L2 FLJ33534 BOD1L1 P2RY12 TMEM105 FTSJ3 RPS29 SH2B3 SRRM5 RTN4RL1 NBPF8 GOLGA2P7 NYNRIN SYCP3 CASQ2 NBPF10 LCE3A
TNIP1 NOC2L RPL29 CLN8 TTC28 MYL9 TPTEP1 QSOX2 TAF3 ACCSL MYO1A STAG3L1 SPATA25 ZNF280B LEMD2 CUX2 RNF152 MIAT MAGEB18 NYAP1 DIAPH1 KMT2A SLC22A23 FCN3 TGM5
STH NBPF15 ZNF275 SKOR1 MACF1 KISS1 ZNF74 FTH1P20 OR10A4 KLHL30 RPS10 DYNAP DUS4L SRARP CASC3 TGFB1 PPP1R9B ZNF526 KRT71 CELA1 PKLR CCR9 EPHA3 DAB2IP KDM5C
MIA2 TCF23 FFAR4 PRDM8 PALM TUBB2B CD300C FAM193A ASTN1 RBMY1A3P SLC22A7 MFN2 GPHB5 ZBTB7A ARID1A SPEM2 ANKRD11 ZNF71 ANP32B KRT9 CELSR2 RPL36 ACOXL ELAPOR1 KIF12
ATF6B RPL7 RCSD1 RSPRY1 PCDHB3 TUBGCP6 CC2D1A ERVW-1 ARID3C LOC643441 TMEM95 LSM12 ZBTB9 CORO7 ALX3 VANGL2 HDGF GUSBP11 LGALS9C KRTAP10-1 NPIPB15 AZGP1 RNF151 PRAF2 NKAIN1
SLC39A7 KHSRP REG4 RPL26 SLC37A2 GPER1 ATP6V0E2 SSX9P SH2B2 PAX5 GPR12 SPTBN2 TAOK1 SCIMP ARRB2 ARFGAP1 KDM7A OR10K1 COBL TMEM214 CSPP1 LINC02912 APBB1IP MAP3K3 RNF222
LOC729915 KRTAP5-8 CCSER1 KRTAP9-2 GATAD2A INSR NCF1C CNNM4 CSF1R YIF1B FRMD4A EML6 MCCD1 TMEM179 C16orf96 TSSK1B PLVAP LOC100129291 BAGE3 ZNF433 CRPPA ARHGEF11 SPPL2C SMC1A PCDHB12
FAM193B KRT8 VAX2 OR3A3 FAM47B EFCAB13 ITIH4 MAP4K1 STX2 KRTAP5-11 C20orf144 AK9 MYOZ2 FAM110D ATXN2L CD300E LHX3 MAB21L4 BCLAF3 PRELID3A MAGEC1 ZNF580 LIAT1 PON1 NUTM1
PPFIA1 OR5A1 MYH11 SLC35G5 ZNF469 OR4A16 SART1 LTC4S THPO RTP5 SLC25A6 NAIF1 VPS18 GAL3ST3 TMEM150B NAA25 TESPA1 ADRA2A MYO1G GPATCH4 POU3F1 TMSB10 PNMA8B RTL10 DNAI2
FAM133B RUNX3 MGC15885 EME2 SMARCC1 PLXNA2 LOC100130507 LRP6 IL37 RPL35 SMA4 APP TAF15 FAM225B ARID3A NOPCHAP1 GATA2 TTLL7 TBC1D29P PTPRC GPT TNRC18 POM121B SCP2D1 POFUT1
DCAF4L2 SLC49A3 CACNA1E RPL26L1 GIMAP1 GMEB2 HECTD4 INPP5D LOC729173 CPTP EHD3 ARHGAP21 MEGF8 EIF3H PTGIR GLTPD2 SNHG29 CX3CR1 P2RY13 PSMA8 KLK12 SASH3 LEFTY1 NFKBIB TBCK
ELK4 RASSF3 ZNF467 NOP58 LAT2 GUSBP2 TPT1 ZNF284 TDRG1 MAGEA2 CTF1 APC2 NACA4P ZNF621 IL27 MNDA MCAT NCK2 POM121C OPRD1 BRD4 BAHD1 OR9G9 SREK1 MCM3AP-AS1
KCNQ2 LOC389607 SUGP1 TRIM44 PROKR1 TMEM273 SLC38A7 RPRD1B ZNF280A RPS25 SLC25A34 AGAP2 DSCR10 NOB1 HMGXB4 KIAA1614 IGHMBP2 KRTAP19-6 COL11A2 FGD4 TMPRSS2 NCR2 PHF2 GGT6 LINC00265
RPL18AP3 MMP13 TMEM109 CD40 DLGAP4 JMJD1C SHANK2 TNF FKBP6 TRMT10B ACTN4 MCTP1 PALD1 SHB INHBA KRTAP19-1 OPTC AREL1 PTPRD RALB ZNF624 RPL7A TYW1B MAPK7 KDM5A
FBXO25 TRIM40 SEC63 PLA2G6 MIRLET7BHG KIF26B MMP12 CYLC1 GOLGA3 TAS2R50 HLA-DQA1 ZNF676 RPS27 ADORA2A MYH1 GOLGA8EP RHBDF2 COXFA4L3 DYNC1LI2 LALBA VPS37B GCNT1 RPL35A SYNJ2BP TTN
SIGLEC8 BRD3 SYT2 WDFY4 DRAXIN HIVEP1 LOC344593 ZNF502 ARHGAP11B STX6 SMPD4 MARCHF6 LCE2D LOC284926 GLMN KCNAB3 ADORA3 LOC440173 USP36 TNFRSF18 GPRC5C ANP32BP1 FRMD1 EMSY WDR43
KIF1A PLD4 TTLL12 CEP85L LOC648771 C3 LINC02907 KLRC1 EPB41L5 LOC199882 SRC ANKRD36BP2 PRSS12 BDP1 LOC643630 ZBTB49 KDELR1 CIMIP2C SGTB GPRC5A LOC100129478 DPRX MYO1F STYXL2 SLC17A7
ADCK1 SNCB LTB4R2 ZNF236 RPL12 ZBED11 TOMM7 ZNF417 KRT39 IL17A PLK3 LINC00029 ZACN LAX1 RPL28 FCGR1BP RETNLB KLF1 GAB2 TMPRSS7 APLN PRKACG RPL23AP82 ESRRA GNL3L
KCNQ1OT1 LOC100287728 DLGAP2 HNF1B ARHGAP45 ACSM5 NDUFB2-AS1 ADAM28 SLCO2B1 APOL2 EPB41L4A PPP6R1 CCL17 RPS11 TSR2 CD68 KLHDC7B ABI3 ARNT2 PCDHGB3 FLJ22184 SH2D4A LUC7L2 SPN RPL13
SIGLEC11 TSR1 MIDEAS KRTAP21-1 AQP10 MGC16142 RPL10A FER1L5 LRRC31 PARVG LOC100131471 NFXL1 TBXA2R FAM9B FAM180A PHACTR1 CRYBB1 PGBD3 RBBP6 ELL RUSF1 ITGAM TSPAN32 STATH CDK11B
RC3H1 IRGC ERICH4 RPL38 IL15RA OR1E1 TGS1 ZNF8 SLC30A4 NACA2 TNNT2 MNT OR2L8 CSPG4 AGXT2 FBXW4 NAV1 ATE1 SLAMF7 ACSBG2 BICDL1 TCIRG1 CCDC9B KIF26A VESTAR
XAF1 WNT9A IFNLR1 TMC3 BCL2L13 SLC39A14 PAQR6 GDPD3 LOC100132977 MAG INF2 ZNF213 KRTAP4-1 CBL SLC36A3 LOC100131294 ESAM RAVER1 MAVS PSPN TLX1NB SERPINB7 TTYH3 FKBP15 AP2A1
HLA-F-AS1 LINC01530 TMEM88 TSTD2 LTB4R MCF2L TCF25 LRG1 CADM3 ARHGAP11A LOC401242 KIAA2013 CENPB ANKRD36B RIMKLA RUFY2 PTGER1 RIOX1 MAX NCOA3 KREMEN1 TMEM204 LCN6 SRRM2 LAD1
RUSC1 ITGB3 RPL23AP53 RETN LRRC75A PLEKHN1 CAPN11 CRTC3 LIPJ NALCN CREBRF SPRY3 AP3M2 NSFP1 SET STING1 HTATSF1 ITGAX RNASE2 CCDC185 FOXD1 C6orf47 HNRNPL DDT BRD10
KISS1R DLG4 LDHB KIF1C EIF5B GGT5 VWF FLJ43681 OR6V1 DDX10 LINC02076 PFDN5 DUX4L15 KDR XIST CTNND1 CDR1 SRGAP3 LOC100288233 SPMIP8 CA5A OR5P2 TNPO2 RAB13 LOC100133299
ADRA2C MUC5AC TREML1 PYGO2 RXRA EVA1B CARD9 MIXL1 ADGRF1 SNAI1 CPLX1 GIMAP7 GAPDHS KBTBD2 PRRX2 ALS2CL LYSMD1 ZNF37BP RPL36AL OR2A4 EEF1A1 ZNF646 HCK NACAD LST1
IL18BP EIF3K LOC401176 LINC02875 BAZ1B NAT16 CFAP141 SPATA31D3 KDM5D NXT1 TAS2R10 KAT6B CCDC57 GIP LOC642943 GPR4 FOXN3 ZNF775 PHOX2A BEST1 ADAM33 AGAP1 VSIG1 C1orf162 HMX2
CNTN2 HCAR2 SLC29A4 ZFP41 PROSER3 ABCA2 ZDBF2 KSR2 CYLC2 CATSPERE PPIL2 FKTN RNF19B SYT8 POLR1A HIC2 NACA LOC642929 ACTL9 C20orf141 PRR12 CEACAM7 ZKSCAN1 NFKBIZ CAMSAP1
LINC00205 TYROBP BIN2 GARIN2 POU3F3 HAVCR2 BAX NLRP1 PHF12 NR5A1 KRTAP6-2 EVPL GOLGA2P10 SIK1 OR4C16 OR1L3 CCL22 NR2E3 ANKK1 ADAMTSL4 RNPS1P1 KDM6B ZEB1 GIMAP4 PKD1P1
BRAF ALOX12P2 CCDC177 ZNF785 ASAP1-IT1 TOR4A CDH4 GNRH2 ARPP21 PLEKHG2 C10orf95 EDN1 CNNM1 NLRC3 KCNV2 OTUD7A LOC100129434 GNAQ GNGT1 APCS ZC3H10 TRIM56 NES FLJ34521 SRGAP1
NFAT5 VCPIP1 MAK16 NCF4 LSR KIDINS220 PROP1 BUD23 RFX1 CCRL2 GZMM RAD54L2 CRHR2 OTUD6A ESPN GPAT2 PRKACA GHRLOS PORCN GNAO1-AS1 LCE1A AFDN-DT ARRDC4 ATXN7L2 APOH
ARHGAP18 CNN2 RNF168 GATA3 RPLP2 VASH1 ESX1 ZNF319 DSTYK KRTAP12-2 MAFK PRSS42P RAB20 ZNF318 RPH3AL TRIM11 FTMT FBXW11 NPAP1 ZSWIM9 KRTAP5-1 USP3 MOGAT3 DSCAM MBD3
LRRC70 SLC2A1 HP1BP3 YBEY UVSSA HMGA1 CARMIL3 FTL C6 SPATA2L ADRB2 DLL1 USP49 ZFP69B RUNX1 LOC283701 ALX4 STK40 PFKFB1 GSE1 PLEK YWHAEP5 SUPT5H TPO DEFB126
PCSK4 LRFN1 KRTAP12-3 SLC25A40 PLCH2 DKFZP434A062 KPNA6 RSPH6A ZNF660 CYP2A13 TRAK2 IL19 CACNA1I ZNF652 PREX1 PRSS8 NUDT16 C1orf115 ROBO4 SEC61A1 RNASE2CP WT1-AS ARHGAP35 AQP7P1 CMKLR1
TMPRSS15 WDR86 TLR7 PRDM1 BCL2L1 SOFU1 PIK3R6 FOXQ1 ERCC6L2-AS1 GAL3ST4 EGFL7 CFAP53 ACSS2 PHF21A WFDC8 OTC ZNF431 MMP28 LY86 KRTAP5-AS1 LONRF2 TMC8 EEF1B2 NDOR1 PDE4C
WDR55 MFSD2B OPN4 RPL23 ATAT1 CERCAM PRDM9 GOLGA8IP SSR4 FGF8 LOC100129455 TTF2 LARS2 ST8SIA5 TIAM2 IL6R PPDPF CLDN19 CSAG1 ZNF454 TASL ZFAS1 SOX18 CXCL16 NCF1
RPL21 LSP1 HDGFL1 SETD1B LAPTM5 TMEM219 NRROS RPL21P44 HPGDS LCE2A PIK3R2 CYP2B6 PPM1G NCAM1-AS1 IL16 CCDC144NL NR1H3 LOC644762 RPL13AP3 ALMS1P1 CYTH4 RPS18 SELENON TDRP LINC01002
UPF3B RPS8 LOC493754 ARRB1 GRPEL1 CEP57 VSIG4 SPHK1 FOLR2 C16orf90 GPR119 C12orf71 ZNF414 SARM1 CLEC14A ESM1 LBX2-AS1 EML3 LIPH SHOX SLC18A1 DICER1 ZNF507 HNRNPH3 NLGN2
VHRT ENTPD5 RPL13P5 ISG20L2 BCL2L2 KRTAP4-11 PTRHD1 CCL4 ITGA9 LRRC55 C12orf56 GPRIN1 S1PR4 KLF9 RPL31 MYCT1 MUC2 CASP16P MAP4 PMM2 CIDEA NAA35 RPS2 PIK3C2B KRT13
RBCK1 CCR1 AGER RPL13AP5 BTF3 MAGEA5P GRM2 RRP15 C20orf96 DGCR8 KLF2 DLGAP3 TLX2 PARL GJA5 G6PD DGAT1 GDNF SAMD1 ARHGAP25 SHANK2-AS3 PLA2G4E IGLON5 SWSAP1 SFTPC
CASKIN1 FER1L6-AS2 PGLYRP1 MYOZ3 SEMA6A ZNF264 ZFHX2 RTKN AFAP1L1 E2F4 ZNF180 PCED1B MMP15 MED13L HMHB1 LOC100128816 KIAA1143 CDC42EP5 SPMAP2 SACK1F LGR5 LOC145837 VSIR LILRA1 TNFRSF6B
GPR171 SLC5A4 LBX2 KRTAP10-6 DOK3 XAGE2 OR2W5 HOXC5 ANGPT2 AIF1 ELFN2 EPB41L2 GMFG CCDC174 NECTIN4 SULT1C2 IL3RA CCNY RBM33 TATDN2 HNRNPU RNASET2 RPS10P7 NR2C2 CAPN10
ZSWIM4 ANKRD33 CHAD RPL9 EPM2AIP1 NSA2 SECISBP2 LBP LCE2C HMGN5 BST2 PCNT RABL6 ADAP2 KRT17P5 KDM5B KLHDC7A RPL11 GPR78 ANP32AP1 H1-7 PIEZO2 COL7A1 SYCP2L BTN2A1
UPK3A IDO1 KRABD2 WHAMM ZNF782 KCNJ5 GPR84 FLJ32154 CCDC88C DCDC2B PABPC1P2 RPTOR LUC7L3 TRIM42 TRABD GRIN2D RPL39 GHDC PRR34 ANK1 MAFIP ZZEF1 ENG FTCD OXLD1
SLC6A12 EDF1 TNFSF10 KIF27 KIAA0513 RTN4RL2 PYCARD NCOR2 TOP3A CHMP3 PCDHGB6 LOC643438 UCP3 LINC01089 WNT2 PFN1P2 RPS4Y2 TFRC RBM19 ZNF195 DEFB123 FAM106A MASP2 FOXL2 HAMP
PTK2 PLEKHG6 SYK PAFAH1B1 ASIC3 C1QB GPR158 RAB1B SYCN RCBTB1 SPINK8 BEST4 NPIPB4 SLFNL1 CLEC12A MYL5 FLT1 SUCNR1 VN1R10P ZNF675 EMC3-AS1 CRLF2 PDE6G FRMD8 PLCG2
ELOB FLJ30679 NPY6RP NPHS2 EIF4BP3 RERE FAT3 FAM167B AQP8 LARP1BP1 DCAKD AVPR1A KCNH2 FBRS PRRG4 OR3A1 RNMT TP53TG3 AGXT TNNI2 CMTM7 SEMA4B CDV3 NFAM1 ZNF699
TIPE2 ADTRP GALNT5 EXD3 KRTAP1-4 PCIF1 LINC00239 LOC100132644 GALR3 GIMAP5 FAM157A LIMD2 SEPTIN11 GRIP2 DUS1L DDX31 TRPV5 CAVIN1 TNRC6A RNF182 LATS1 FIRRE ADGRF5 S100A11 SLC36A2
GHRL LAMB2P1 NSRP1 ARHGDIB SLC1A7 P2RY11 OMP MMP16 CCSER2 MORC2 BMS1P2 SPMIP10 BCAP29 RPL13AP6 SIGLEC5 FHIP2B CILP2 FAM124B DAZAP1 IL32 FOXF2 DNM1P35 PTH2 TBATA RCC1
ACVR2B FANCB CA7 LINC00954 RAET1K FPR1 ABCA7 SLA2 CLCF1 SGCA MXD4 DMRT2 OR6C65 GARIN1B MECP2 DOCK8 LOC100130071 USP13 MS4A12 FUZ LOC727983 KRTAP1-3 ALOX5 KLF10 KCNK2
PKNOX1 RFFL SART3 CAMTA2 WHRN SH3KBP1 SNORD81 UMOD TSPYL5 OR2B11 TBX15 CCDC163 FYTTD1 CD79A CD19 OR2AK2 OR2T34 PPP1R3F LILRB3 NBPF22P SBF1P1 CES4A PITX2 SULT1C3 A2M
VAPB PLXNA4 ARB2A KRTAP19-5 LOC649305 KCNQ1 ATP8B4 FBRSL1 FBXO38 RPL23AP7 TMEM40 GH1 VAMP8 GAFA1 CEBPA OGDH GJA8 GABRR3 ZNHIT6 COL20A1 FLI1 TEX29 HSPA12B SLC39A8 FLJ36848
ARHGAP30 CBR4 CYTOR MYO9B UNCX ST14 TAF10 SIGLEC14 HOGA1 DPY19L1 ZNF844 MYCBPAP NDRG1 PLEK2 ZNF609 CDK18 NDUFS5P2 VASH2

Gene set: IZ in medial temporal-occipital cortex
